Organism: Danio rerio
Source: ZFIN single-gene phenotypes, by affected structure or process
Aspect: zebrafish anatomy

Genes whose perturbation gives this phenotype (2):
- polr1b (RNA polymerase I subunit B): (ribosome biogenesis disrupted) AB + MO1-polr1b ZDB-PUB-191029-1
- prickle1b (prickle homolog 1b): (increased amount) WT + MO1-prickle1b ZDB-PUB-190206-15

Phenotype: premigratory neural crest cell
Cell that is part of the premigratory neural crest population. Will undergo epithelial to mesenchymal transition and delamination to become part of the migratory neural crest.
Identifier: ZFA:0007084
Synonyms: premigratory neural crest cells
Parent terms: is a neural crest cell; part of premigratory neural crest
